ANKRD29 (Homo sapiens): relations recorded in curated interaction databases

ANKRD29 interacts with ADD1 (IntAct/BioGRID) [PMID 26186194, 28514442, 33961781]; ADD2 (IntAct/BioGRID) [PMID 26186194, 28514442, 33961781]; ADD3 (IntAct/BioGRID) [PMID 26186194, 28514442, 33961781]; CABP2 (IntAct/BioGRID) [PMID 32296183]; CRACR2A (IntAct/BioGRID) [PMID 32296183]; FAM90A1 (IntAct/BioGRID) [PMID 32296183]; FERMT3 (IntAct/BioGRID) [PMID 32296183]; GTF2H5 (IntAct/BioGRID) [PMID 32296183]; GYPA (IntAct/BioGRID) [PMID 32296183]; HLCS (IntAct/BioGRID) [PMID 32296183]; MRPL53 (IntAct/BioGRID) [PMID 32296183]; PABIR2 (IntAct/BioGRID) [PMID 26186194, 28514442, 33961781]; PIPSL (BioGRID) [PMID 33961781]; RABGEF1 (IntAct/BioGRID) [PMID 32296183]; TFCP2 (IntAct/BioGRID) [PMID 26186194, 28514442, 33961781]; UBP1 (IntAct/BioGRID) [PMID 26186194, 28514442, 33961781]; USP32 (IntAct/BioGRID) [PMID 32296183]; YTHDF1 (BioGRID) [PMID 26186194].